# hsa-miR-770-5p

Organism: Homo sapiens
Source: Harmonizome dataset TargetScan Predicted Conserved microRNA Targets
Set type: microRNA
Association: target gene-microRNA associations predicted using conserved miRNA seed sequences
Measurement: association by computational motif search

Genes (166):
TLNRD1, TMEM178A, MYO6, SLC12A6, AKIRIN2, ZCCHC2, STK38L, CPEB3, STC1, BTG1, GRIA2, MAPKAP1, ARHGAP12, GGA3, IPMK, QTMAN, AFF3, MAP3K1, SORT1, RNF122, NETO1, PLXDC2, PSD3, PBX1, CNR1,
GMFB, RYBP, CPEB2, GORASP1, MARK1, PURA, WWTR1, MAGI3, BLTP3A, SMARCC1, IKZF4, RCAN2, OSGIN2, TBC1D12, RANBP9, PLEKHA5, COL24A1, ZFAND3, TEAD1, TGFB2, MYH10, NMT2, CSRNP3, AGFG1, PLAGL1,
KLHDC10, GSDMA, SCARB1, RARA, MARCKS, TNFRSF19, SGTB, CABLES1, GATAD2B, FAM76A, SRGAP1, SMG1, FIGN, UBXN4, STX16, SMCHD1, NFIA, GTF3C2, ELF2, ZNF521, SIX3, UBR7, ZFPM2, NMNAT2, YWHAE,
GNPNAT1, CIRBP, HSPA5, ASXL1, EML4, IKZF2, CCN1, HELZ, DLX3, CNOT6L, CACYBP, SAMD12, NFIB, RNF166, TXLNG, LRP6, A2ML1, GLS, HS2ST1, ADD3, GCLM, DHX15, CCDC88A, MBD2, FAM120C,
TMEM94, HYCC2, KLHL3, TET2, BCR, CHSY3, ADAMTS5, MAPRE3, RBM47, HIC2, IPPK, PPP3CA, LRP5L, VAPA, RBM3, ANK3, CDV3, PTPRF, OSBPL9, MAP2K4, MOB3B, YWHAG, MAML3, ZHX2, PPP2R3A,
TP53INP1, MTF1, ELAVL2, GLIS3, ATXN7L3, MAP3K2, PCLO, BRWD3, ZC3H12C, SPTBN1, EFNB2, BBC3, CLTC, ARHGAP5, ZNF704, PODXL, ADGRD1, ZEB2, NAP1L1, TPPP, CCND2, GZF1, TFRC, FUT4, CCNT2,
ITPRIPL2, ZNF148, CELF2, HNRNPU, ENAH, TRPS1, SCAMP1, TANC2, SLC23A2, EIF5A2, VPS53, E2F3, BCL11B, SP1, KCNN3, INO80D

Link: http://www.targetscan.org/cgi-bin/targetscan/vert_70/targetscan.cgi?mirg=hsa-miR-770-5p
